Organism: Xenopus tropicalis
Source: Gene Ontology annotations
Aspect: molecular function
Evidence codes: IBA biological aspect of ancestor

Genes annotated directly (1):
- gpr37: enables, IBA

GO term: prosaposin receptor activity
Combining with prosaposin to initiate a change in cell activity. Prosaposin is the glycoprotein precursor of four cleavage products (saposins A, B, C and D).
Identifier: GO:0036505
Synonyms: prosaposin-activated receptor activity
Parent terms: is a G protein-coupled receptor activity
